# loss of asymmetry ASE

Organism: Caenorhabditis elegans
Source: WormBase phenotype annotations

The two morphologically bilaterally symmetric gustatory neurons ASE left (ASEL) and ASE right (ASER) fail to undergo a left/right asymmetric diversification in cell fate.

Genes whose perturbation gives this phenotype (22):
- C08F8.10 (ncRNA): (allele) WBPaper00035106
- C32C4.16 (uncharacterized protein): (allele) WBPaper00030973
- C55B7.13 (ncRNA): (allele) WBPaper00030973
- ceh-36 (Homeobox protein ceh-36): (allele) WBPaper00006052; (allele) WBPaper00030973; (allele) WBPaper00044621
- che-1 (C2H2-type domain-containing protein;Transcription factor che-1): (allele) WBPaper00030973
- cog-1 (Homeobox domain-containing protein): (allele) WBPaper00006052; (allele) WBPaper00030973
- die-1 (C2H2-type domain-containing protein): (allele) WBPaper00030973; (allele) WBPaper00044621
- fozi-1 (Formin-homology and zinc finger domains protein 1): (allele) WBPaper00044621
- lim-6 (LIM/homeobox protein lim-6): (allele) WBPaper00006052; (allele) WBPaper00030973
- lin-49 (Protein lin-49): (allele) WBPaper00006052
- lin-59 (putative histone-lysine N-methyltransferase lin-59): (allele) WBPaper00036201
- lsy-12 (Histone acetyltransferase lsy-12): (allele) WBPaper00030973; (allele) WBPaper00037651; (RNAi) WBPaper00032078
- lsy-2 (Zinc finger protein lsy-2): (allele) WBPaper00030973
- lsy-20: (allele) WBPaper00036201
- lsy-22 (STI1 domain-containing protein): (allele) WBPaper00030973; (allele) WBPaper00036225; (RNAi) WBPaper00036225
- lsy-27 (Zinc finger protein lsy-27): (allele) WBPaper00030973
- lsy-6 (ncRNA): (allele) WBPaper00030973
- mdss-1 (Recep_L_domain domain-containing protein): (allele) WBPaper00030973
- nhr-67 (Nuclear hormone receptor family member nhr-67): (allele) WBPaper00030973; (allele) WBPaper00035106; (RNAi) WBPaper00035106
- R03C1.6 (ncRNA): (allele) WBPaper00006052
- rbbp-5 (Retinoblastoma-binding protein homolog 5): (allele) WBPaper00030973
- unc-37 (Transcription factor unc-37): (allele) WBPaper00006052; (allele) WBPaper00030973; (allele) WBPaper00036225; 1 more

Identifier: WBPhenotype:0001660
Parent terms: is a neuronal cell fate specification variant; is a loss of left right asymmetry
